microRNA set: protein insertion into membrane (GO:0051205)
Species: Homo sapiens
Database: miEAA, GO Annotations indirect mature

microRNAs (66):
hsa-let-7a-5p, hsa-miR-1-3p, hsa-miR-1-5p, hsa-miR-122-5p, hsa-miR-125a-5p, hsa-miR-125b-5p, hsa-miR-128-3p, hsa-miR-129-5p, hsa-miR-132-3p, hsa-miR-133a-3p, hsa-miR-133a-5p, hsa-miR-133b, hsa-miR-135a-5p, hsa-miR-137-3p, hsa-miR-145-5p, hsa-miR-146a-5p, hsa-miR-146b-5p, hsa-miR-155-5p, hsa-miR-16-5p, hsa-miR-192-5p, hsa-miR-200a-3p, hsa-miR-21-5p, hsa-miR-215-5p, hsa-miR-218-5p, hsa-miR-219a-5p,
hsa-miR-27a-3p, hsa-miR-27a-5p, hsa-miR-27b-3p, hsa-miR-2861, hsa-miR-301b-3p, hsa-miR-302b-3p, hsa-miR-30a-3p, hsa-miR-30a-5p, hsa-miR-30d-3p, hsa-miR-30e-3p, hsa-miR-3192-3p, hsa-miR-330-3p, hsa-miR-335-5p, hsa-miR-33a-5p, hsa-miR-33b-5p, hsa-miR-3622b-5p, hsa-miR-3680-3p, hsa-miR-3942-3p, hsa-miR-4257, hsa-miR-450b-5p, hsa-miR-452-5p, hsa-miR-4676-3p, hsa-miR-4714-3p, hsa-miR-4762-3p, hsa-miR-485-3p,
hsa-miR-491-5p, hsa-miR-507, hsa-miR-520b-3p, hsa-miR-520e-3p, hsa-miR-539-3p, hsa-miR-542-5p, hsa-miR-557, hsa-miR-5571-5p, hsa-miR-574-3p, hsa-miR-676-5p, hsa-miR-6835-3p, hsa-miR-6847-5p, hsa-miR-7-1-3p, hsa-miR-7-5p, hsa-miR-875-5p, hsa-miR-892c-3p
